Organism: Homo sapiens
Source: Harmonizome dataset DISEASES Text-mining Gene-Disease Association Evidence Scores
Set type: disease
Association: gene-disease associations from automated text-mining of biomedical literature
Measurement: association by text-mining

Genes (39):
- TG (thyroglobulin)
- TRH (thyrotropin releasing hormone)
- TPO (thyroid peroxidase)
- ABR (ABR activator of RhoGEF and GTPase)
- BGLAP (bone gamma-carboxyglutamate protein)
- CALCA (calcitonin related polypeptide alpha)
- SNN (stannin)
- SLC5A8 (solute carrier family 5 member 8)
- SERPINA7 (serpin family A member 7)
- ALPP (alkaline phosphatase, placental)
- SHBG (sex hormone binding globulin)
- ALPG (alkaline phosphatase, germ cell)
- ALPL (alkaline phosphatase, biomineralization associated)
- PTH (parathyroid hormone)
- PGD (phosphogluconate dehydrogenase)
- FRS2 (fibroblast growth factor receptor substrate 2)
- ICAM1 (intercellular adhesion molecule 1)
- PDGFA (platelet derived growth factor subunit A)
- FLNB (filamin B)
- IL6 (interleukin 6)
- DYNLT1 (dynein light chain Tctex-type 1)
- IGF1 (insulin like growth factor 1)
- GP2 (glycoprotein 2)
- TSHB (thyroid stimulating hormone subunit beta)
- CD226 (CD226 molecule)
- KCNAB2 (potassium voltage-gated channel subfamily A regulatory beta subunit 2)
- TOX (thymocyte selection associated high mobility group box)
- IL1A (interleukin 1 alpha)
- FASLG (Fas ligand)
- COL3A1 (collagen type III alpha 1 chain)
- IL1B (interleukin 1 beta)
- MRAP (melanocortin 2 receptor accessory protein)
- CD276 (CD276 molecule)
- CYB5A (cytochrome b5 type A)
- LRP2 (LDL receptor related protein 2)
- CD4 (CD4 molecule)
- CD58 (CD58 molecule)
- MCM8 (minichromosome maintenance 8 homologous recombination repair factor)
- TNS1 (tensin 1)

Gene set: nontoxic goiter
